Gene list: GOBP_POSITIVE_REGULATION_OF_MEMBRANE_PERMEABILITY
Species: Mus musculus
Database: MSigDB 2026.2.Mm, GO biological process
Description: positive regulation of membrane permeability
Exact source: GO:1905710

Members (60):
- Acaa2 (acetyl-CoA acyltransferase 2)
- Atf2 (activating transcription factor 2)
- Atp5if1 (ATP synthase inhibitory factor subunit 1)
- Bak1 (BCL2-antagonist/killer 1)
- Bax (BCL2-associated X protein)
- Bcl2l1 (BCL2-like 1)
- Bcl2l11 (BCL2 like 11)
- Bid (BH3 interacting domain death agonist)
- Bloc1s2 (biogenesis of lysosomal organelles complex-1, subunit 2)
- Bnip3 (BCL2/adenovirus E1B interacting protein 3)
- Bnip3l (BCL2/adenovirus E1B interacting protein 3-like)
- Bok (BCL2-related ovarian killer)
- Ckmt1 (creatine kinase, mitochondrial 1, ubiquitous)
- Defa17 (defensin, alpha, 17)
- Defa2 (defensin, alpha, 2)
- Defa23 (defensin, alpha, 23)
- Defa24 (defensin, alpha, 24)
- Defa25 (defensin, alpha, 25)
- Defa26 (defensin, alpha, 26)
- Defa27 (defensin, alpha, 27)
- Defa28 (defensin, alpha, 28)
- Defa3 (defensin, alpha, 3)
- Defa30 (defensin, alpha, 30)
- Defa31 (defensin, alpha, 31)
- Defa34 (defensin, alpha, 34)
- Defa40 (defensin, alpha, 40)
- Defa5 (defensin, alpha, 5)
- Erbb2 (erb-b2 receptor tyrosine kinase 2)
- Erbb3 (erb-b2 receptor tyrosine kinase 3)
- Eya2 (EYA transcriptional coactivator and phosphatase 2)
- Fxn (frataxin)
- Fzd9 (frizzled class receptor 9)
- Gclc (glutamate-cysteine ligase, catalytic subunit)
- Gsk3a (glycogen synthase kinase 3 alpha)
- Gsk3b (glycogen synthase kinase 3 beta)
- Hip1r (huntingtin interacting protein 1 related)
- Hspa1a (heat shock protein family A (Hsp70) member 1A)
- Hspa8 (heat shock protein family A (Hsp70) member 8)
- Ier3 (immediate early response 3)
- Jam3 (junction adhesion molecule 3)
- Laptm5 (lysosomal-associated protein transmembrane 5)
- Lrrk2 (leucine-rich repeat kinase 2)
- Mpv17l (Mpv17 transgene, kidney disease mutant-like)
- Mul1 (mitochondrial ubiquitin ligase activator of NFKB 1)
- Mylk3 (myosin light chain kinase 3)
- Nrg1 (neuregulin 1)
- Ppif (peptidylprolyl isomerase F (cyclophilin F))
- Rhot1 (ras homolog family member T1)
- Rhot2 (ras homolog family member T2)
- Siva1 (SIVA1, apoptosis-inducing factor)
- Slc25a5 (solute carrier family 25 (mitochondrial carrier, adenine nucleotide translocator), member 5)
- Slc35f6 (solute carrier family 35, member F6)
- Slc9a1 (solute carrier family 9 (sodium/hydrogen exchanger), member 1)
- Spg7 (SPG7, paraplegin matrix AAA peptidase subunit)
- Stpg1 (sperm tail PG rich repeat containing 1)
- Tmem102 (transmembrane protein 102)
- Tmem14a (transmembrane protein 14A)
- Trp53 (transformation related protein 53)
- Vdac2 (voltage-dependent anion channel 2)
- Zfp13 (zinc finger protein 13)
